# viruses

Organism: Homo sapiens
Source: Harmonizome dataset GeneRIF Biological Term Annotations
Set type: biological term
Association: gene-biological term associations from literature-supported statements describing functions of genes
Measurement: association by literature curation

Genes (134):
TMPRSS11E, PPP2CA, VAMP3, CD209, WWP1, TLR3, ULBP3, NPC1, STAT1, CBFB, TLR8, CXADR, TRIM25, CRKL, CCL5, RPS27, PDPN, CCR5, TERT, HAVCR1, CSN2, TSG101, GOLM1, PIK3CA, ASCC3,
BAD, APOBEC3A, IFIH1, SLC10A1, TMPRSS11D, TMPRSS2, IRF3, IRAK4, P2RY2, HLA-B, PTK2, ERBB2, SOCS3, TIMD4, NFKB1, CYP2C19, TNF, ST14, MARVELD2, PABPC1, CLEC4M, PMAIP1, CHD6, NME1, UNC119,
DHX30, TMPRSS13, IFNG, VPS4B, MIR122, CD46, TLR9, VPS4A, APOBEC3G, IL13, SSB, CLEC1B, CAMP, DDX3X, FCGR2B, HAVCR2, PRKACA, PI3, NFAT5, EIF2AK3, ADAR, RSAD2, DEFA5, BST2, SCARB1,
XPO1, NOD2, UBC, RPSA, EIF4G1, IFIT1, SAT1, IL26, S100A8, HNRNPU, RACK1, YWHAE, IL6, IL1A, RPS6KA3, USP19, IFI16, NOS2, HLA-G, HMGB1, HIF1A, JUN, MX1, TRIM5, TNFSF10,
RIGI, IFNA2, TP53, CDKN1A, TLR7, CMKLR2, STAT3, DLG1, RAB5A, UBE2I, IFNB1, SCRIB, IFNA1, PIK3R2, DEFB1, HNRNPA1, DDX39B, SAMHD1, HLA-C, S100A9, RAB1A, PDCD6IP, CXCR4, IFITM1, MBTPS1,
TNFSF13B, SFTPD, CRK, LTF, CXCL12, CREB3L1, RAB11A, CDK6, IL17A
